# t68-liver_male_8w

Organism: Rattus norvegicus (genes given as human orthologs)
Source: Harmonizome dataset MoTrPAC Rat Endurance Exercise Training
Set type: tissue sample
Association: gene-tissue sample association by differential expression of gene across tissue samples
Measurement: gene expression by RNA-seq

rat tissue sample identified by [tissue]_[sex]_[age in weeks] (Molecular Transducers of Physical Activity Consortium)

High expression (445):
WDR54, CASP6, ARHGEF28, RTN4R, CD63, CCDC66, LGI4, CACNA1A, ANKHD1, MBOAT2, NOL3, ELFN1, HDGFL3, DYNC2LI1, EFCAB6, TRPS1, ATP10A, KIF3C, NTN3, BFSP1, CSPG4, B3GALNT1, EPOR, ABO, KCTD14,
BTG3, CTNNA3, DTX3, NAP1L3, SHISA7, MATCAP1, ING3, MVD, UNC13B, TGFBR3L, TLE3, EPHB3, PRR5L, SNX32, LSS, DRC2, TMEM200A, IKZF2, SCAPER, FAM227A, PRSS12, REEP5, TEPSIN, CRLF3, DPP7,
EXOC2, PAPSS1, SERINC2, TLCD3A, FICD, RAB25, INF2, ALPK1, NRN1, PRMT2, DCAKD, GPX2, NLGN3, WDR47, PF4, STC2, VWA3B, COQ4, DDX11, PIP5K1B, NIPA1, RAB3D, RUSC1, SH3GL2, ABCA5,
CASS4, CDH13, TMEM184C, CAMKK2, EVC2, BRAF, CDC16, GADD45B, KCTD1, PAPOLG, TNFAIP8, ENAH, CLN6, SMARCD1, CCDC146, ASB1, EDNRA, EPB41L4A, INTS14, RALB, MAP4K2, FOXP1, HMGCS1, NCOA7, PLXNA4,
WDR77, FSIP1, VPS37D, WDR6, DACT3, POSTN, BAK1, PHACTR1, MED17, PTPRR, MYRIP, APBA2, TM7SF2, NUP98, AGER, TLCD2, NIPAL2, ENDOU, FDFT1, EVC, ZC2HC1A, LRRC8E, CCDC191, SHKBP1, MAPKAPK2,
INCENP, GIPC1, TPPP3, PAQR6, ZGPAT, EZH1, BTG2, AZIN2, KIRREL1, MAB21L2, PHGDH, AMDHD2, SLC6A8, SAMD13, MSMO1, ZRANB3, PDE7B, IGF1R, NBAS, STYXL1, DLGAP1, TTC8, RPS6KA5, GRTP1, ASIC2,
GALNT16, POLQ, ANKRD53, METRNL, XRCC5, SARM1, CCDC163, PRKAB2, TM7SF3, CAMK2B, CPA3, PRR36, APC2, COG4, FOS, CDC23, CSTPP1, RASL11B, FAXDC2, JPH2, TEAD1, TES, PYCR1, CDK5RAP2, OGDHL,
KIF3A, SLC41A1, DACH1, CFAP100, NPTX2, RFC3, GLI4, MAD2L2, RNF150, FOXP2, DUSP22, CPLANE2, MAPK7, SGSM1, KIFC1, MDM2, MOGAT2, UGP2, KLF7, GPR161, SQLE, RPS6KA2, HEPH, CDC42EP3, FOSB,
HOXA1, NHERF4, MAP1B, CDKN2C, GSE1, PMVK, SLC36A4, PPIC, RPA1, TBC1D5, KCND1, RAB5B, CLIP2, TBC1D30, FBXO22, DUSP18, TRMT5, DCP1A, SLAMF9, FLVCR1, CHTOP, MAP3K1, IFT70B, NRXN1, ZDHHC18,
SREBF2, THADA, GCFC2, PACS1, PI4K2A, XYLT1, NLN, QTGAL, NCKIPSD, CABLES1, MVK, LMCD1, CEP120, ZC3H8, DRG2, PLK1, SEMA4F, HSPBAP1, RRM2, NIN, EIF2B1, CSNK1G1, TMEM165, TBCK, NFE2L2,
TMBIM1, TRIM11, CRPPA, CASZ1, TBC1D23, ARHGAP22, GFRA2, FHIP2A, HLTF, HIVEP2, PDLIM2, PDK3, ARRDC1, DGCR8, DCAF10, GGNBP2, WWP2, POT1, MYOZ3, LARP4B, PDE4B, FBXL17, CKAP5, TP53BP1, NUBPL,
ARHGAP18, SLC18B1, DNASE2, P3H4, MXD4, SLC25A14, IL17RD, RAD50, MS4A4A, CNOT10, FMN1, HR, POC1A, DNAJC13, SPTSSA, MYADM, SLC66A3, ZFYVE26, CARNS1, APPL1, SCN7A, LAMA5, SBSPON, EIF2S3, ENPP5,
REEP6, UHRF1, G6PD, SUPT3H, CYP51A1, SCART1, GPC6, KATNIP, DMAP1, COMT, FZD2, GPR137B, LXN, CASC3, PPFIA4, KCNT2, UBALD1, XBP1, KLHDC1, SENP1, STEAP2, ATP6V1D, DPEP1, BET1L, FEZ1,
HPS4, GET4, SFXN4, CILP, MRPL36, LACC1, TTLL7, ARF4, S100A11, RUNDC3A, UEVLD, SHQ1, CIBAR1, MICU2, SFRP2, CHST1, ADAM15, CD48, MMAB, RELB, SLC12A5, WFIKKN2, UNC79, PTEN, ZBTB24,
SH3PXD2B, BBX, DGKH, MT-ND2, ARAF, LSM7, DIS3L2, VWA5B2, VPS29, ARID3A, GNG8, FSTL3, ECSCR, CDT1, TXNDC16, MEF2D, NUDT11, DRC4, TOB1, TCP11L1, SNAPC3, APBB1, DNM3, NIBAN1, CNEP1R1,
MST1R, SRSF11, ACAT2, TTC21B, ALOX12, TSPO, RNGTT, RANBP3L, INPPL1, COPS7B, FAM111A, ARSB, SVBP, HEXB, NECAB2, ACOT9, SMG6, UBE2C, LAMC3, ISYNA1, RMND5B, ETHE1, SEMA3E, SLC20A1, ZSCAN20,
DISP1, GAL3ST1, PHF20, EPHA3, CCDC90B, APH1B, DIPK1B, VGLL3, TBC1D32, CDK17, TRIM47, RBSN, FBXO10, ADAM12, SOX15, RTN2, ZNF496, CEP20, ACLY, DGKG, PLSCR4, KCNA7, ENPP4, MMS19, GMEB1,
KIAA0586, TNRC6A, PIR, SAMD4A, SMAD9, RNF32, RELA, TRAF5, SNN, ASPN, WDR53, KCNJ5, ELMO1, RNF103, TUT4, IRX3, SOCS6, CBX8, AHI1, THBD

Low expression (286):
HAUS1, CPA1, SLC44A3, CYP46A1, MORN4, UNC5C, MSC, GRIA2, UBXN11, PRDM5, HSP90AB1, KLRD1, RGS3, PRAF2, MSANTD3, TMEM117, GLI1, KCNS3, RPS6KL1, FAM131C, PCDHB3, WNT5A, HSPH1, SSTR1, NRARP,
PSMC4, CD96, STC1, FOXO3, MAP3K15, HHEX, ZCCHC4, WNT5B, SF3A3, UBE2G2, DACT1, USF2, UPF3B, HSP90AA1, SLC23A3, CNPY4, JAKMIP2, HERC1, CROT, MROH7, ARMCX1, MCTP1, OAT, CYP1B1, FKBP4,
KCMF1, LETM2, SLC38A2, PCSK1N, RHBDL3, N4BP3, STIP1, MXRA7, ATXN7L1, AHSA1, PCOLCE2, CNIH4, TAC3, STK39, IGSF3, MBD3, MARS1, RUNX1T1, GPM6B, CPSF7, MAP3K8, DUSP6, CFAP70, CISH, PSMA4,
EML6, MLF2, PSMD14, PIN4, PCDHB2, EPHA4, CCDC117, SETD4, PRKAR2B, PSMC2, AZI2, PPIE, USPL1, GEMIN7, HOXB3, CACYBP, CNTF, TMX2, DOHH, RCOR2, CYREN, UCK2, NXF1, FAAP20, HIRIP3,
EFR3B, BEND6, SLC2A13, ESM1, CHORDC1, HOXB2, VPS33B, SCRIB, EGFLAM, ARMCX2, FUT8, NSFL1C, POLI, LEPROTL1, GP5, EPC2, MCF2L, NICN1, PIF1, RGS4, CHMP4A, ELAVL1, DNAJA4, GALNT2, WT1,
PSMB2, PSMA7, MBD5, PTRHD1, GADD45A, OAZ2, DIP2A, ATAD1, CEP250, GON7, SMARCC2, SEC22C, KIF21A, GGA3, ENSA, ARGLU1, CDKAL1, MTCL1, ATXN1, FAM110B, DNAJC7, ENO4, MAGOH, PMF1, TXNL4B,
MAPRE1, MYC, PIGW, NCBP3, PRRX1, TTC4, MDK, CFDP1, NR4A3, GPAA1, FLYWCH2, TENT4A, TAF9, LDB2, COA3, MYNN, GLI2, SPSB4, PSMD2, IKZF4, CACNA1C, UCHL5, CYTL1, POLA1, RFC2,
CDKN2AIP, LRRC4, THOC6, BCORL1, PSMD7, GDI1, LRRFIP2, TTC1, SPATA6, CDYL2, RAB4A, WIPF2, POLG2, PRKCG, AGO2, ACOT7, PPP1R9A, FOXM1, TMTC1, SLC36A2, HS3ST6, BLTP1, AMIGO1, SLC16A3, SLX4,
ABI2, SMARCC1, SYT7, SRSF1, PFDN4, PCYOX1L, RASD2, CDKN2B, POP7, PSMD12, RBM28, SYBU, STK24, NPLOC4, ACYP1, RAD54L2, ART3, FRAT2, HPS3, JRKL, CCT2, CNTROB, DRAP1, ARMCX4, RAPSN,
CDYL, DTWD2, ACTR1B, TOMM40L, URI1, TMEM63A, GADD45G, BCDIN3D, CD34, CXCR6, PPP1CC, CPSF2, NRBF2, CAB39, GRHL3, PRCC, SCRN1, RBM15, NOP10, LOXL3, HSPA8, FBXL22, PSMA6, LTB4R2, PSMD3,
GCK, GRIK4, CCDC93, TOR1A, ZAP70, NFU1, TMEM198, GJA4, THOC1, ABHD2, FXR2, RPL14, OCIAD2, HSDL2, RGS1, NCOA1, EIF4G2, CEL, FXR1, ZBTB40, MMP9, SF3B6, SMS, DIPK2A, UXT,
PHC1, ADRM1, KAZALD1, GALT, SREK1IP1, SLC1A4, SMCR8, SPAG7, FAM20B, TUBG1, CCT3
